Set: efs
Organism: Homo sapiens
Source: Harmonizome dataset GeneRIF Biological Term Annotations
Set type: biological term
Association: gene-biological term associations from literature-supported statements describing functions of genes
Measurement: association by literature curation
embryonal Fyn-associated substrate. The longest protein isoform encoded by this gene contains an SH3 domain, which is known to be important in intracellular signal transduction. The protein encoded by a similiar gene in mice was shown to bind to SH3 domains of protein-tyrosine kinases. The function of this gene is unknown. Three alternatively spliced variants encoding different isoforms have been described for this gene. [provided by RefSeq, Mar 2013] (NCBI Entrez Gene Database, 10278)

Genes (17):
BAX, BCL2, EFS, ERBB4, FBXW7, FLT3, IL6, IRX2, MDM2, MYC, NOTCH1, P2RX1, SCN1A, TACC2, TET2, TLR2, TP53
